# obesity hyperphagic

Organism: Homo sapiens
Source: PTMsigDB
Category: disease-associated sites curated by PhosphoSitePlus

Proteins with sites that go up (2):
- H2BC3 (H2B clustered histone 3): S36 up; PMID 27151441
- P68431: K27-m3 up

Proteins with sites that go down (1):
- LIPE (lipase E, hormone sensitive type): S853 down; S855 down; S950 down; PMID 18398140
